Organism: Drosophila melanogaster
Source: Alliance of Genome Resources disease annotations
Evidence codes: IEA electronic annotation

Associated genes (1):
- osa (osa): implicated, CEA (P{TRiP.GL00372}unspecified) PMID:37036413 | implicated via orthology, IEA based on ARID1B (Hsa), Arid1b (Mmu)

Disease: Coffin-Siris syndrome 1
A Coffin-Siris syndrome that has material basis in an autosomal dominant mutation of the ARID1B gene on chromosome 6q25.3.
Identifier: DOID:0070042
Synonyms: ARID1B-related bafopathy; ARID1B-related condition; ARID1B-related disorder; autosomal dominant mental retardation 12; CSS1; HHID
Parent terms: is a Coffin-Siris syndrome
